# aminoglycan biosynthetic process (GO:0006023)

Organism: Danio rerio
Source: FishEnrichr library GO Biological Process 2018
Set type: genes annotated to a Gene Ontology biological process

Genes (16):
- b3gnt3.4 (UDP-GlcNAc:betaGal beta-1,3-N-acetylglucosaminyltransferase 3, tandem duplicate 4)
- b3gnt7l (UDP-GlcNAc:betaGal beta-1,3-N-acetylglucosaminyltransferase 7, like)
- b3gnt2a (UDP-GlcNAc:betaGal beta-1,3-N-acetylglucosaminyltransferase 2a)
- si:dkey-160o24
- b3gnt5a (UDP-GlcNAc:betaGal beta-1,3-N-acetylglucosaminyltransferase 5a)
- ugdh (UDP-glucose 6-dehydrogenase)
- si:dkey-175m17
- b3gnt9 (UDP-GlcNAc:betaGal beta-1,3-N-acetylglucosaminyltransferase 9)
- b3gnt7 (UDP-GlcNAc:betaGal beta-1,3-N-acetylglucosaminyltransferase 7)
- b3gnt2b (UDP-GlcNAc:betaGal beta-1,3-N-acetylglucosaminyltransferase 2b)
- slc35b2 (solute carrier family 35 member B2)
- b3gnt5b (UDP-GlcNAc:betaGal beta-1,3-N-acetylglucosaminyltransferase 5b)
- pxylp1 (2-phosphoxylose phosphatase 1)
- b3gnt2l (UDP-GlcNAc:betaGal beta-1,3-N-acetylglucosaminyltransferase 2, like)
- b3galt6 (beta-1,3-galactosyltransferase 6)
- chs1 (chitin synthase 1)
